Organism: Homo sapiens
Source: Harmonizome dataset GeneRIF Biological Term Annotations
Set type: biological term
Association: gene-biological term associations from literature-supported statements describing functions of genes
Measurement: association by literature curation

Genes (50):
- AAMP (angio associated migratory cell protein)
- ACE (angiotensin I converting enzyme)
- AGTR1 (angiotensin II receptor type 1)
- APOD (apolipoprotein D)
- APOE (apolipoprotein E)
- APOL6 (apolipoprotein L6)
- BMP2 (bone morphogenetic protein 2)
- CD2 (CD2 molecule)
- CD34 (CD34 molecule)
- CEL (carboxyl ester lipase)
- COL1A1 (collagen type I alpha 1 chain)
- COL1A2 (collagen type I alpha 2 chain)
- CREG1 (cellular repressor of E1A stimulated genes 1)
- DDR1 (discoidin domain receptor tyrosine kinase 1)
- DDR2 (discoidin domain receptor tyrosine kinase 2)
- F10 (coagulation factor X)
- F2R (coagulation factor II thrombin receptor)
- F2RL1 (F2R like trypsin receptor 1)
- F7 (coagulation factor VII)
- FGF2 (fibroblast growth factor 2)
- FHL2 (four and a half LIM domains 2)
- FOXO1 (forkhead box O1)
- IGF1R (insulin like growth factor 1 receptor)
- IL18 (interleukin 18)
- IL2RA (interleukin 2 receptor subunit alpha)
- ITGA5 (integrin subunit alpha 5)
- KIT (KIT proto-oncogene, receptor tyrosine kinase)
- MAPK1 (mitogen-activated protein kinase 1)
- MAPK3 (mitogen-activated protein kinase 3)
- MIR145 (microRNA 145)
- MMP1 (matrix metallopeptidase 1)
- MMP3 (matrix metallopeptidase 3)
- NAMPT (nicotinamide phosphoribosyltransferase)
- NR1H3 (nuclear receptor subfamily 1 group H member 3)
- PDGFRB (platelet derived growth factor receptor beta)
- PPARA (peroxisome proliferator activated receptor alpha)
- PPARG (peroxisome proliferator activated receptor gamma)
- RBP1 (retinol binding protein 1)
- RFX5 (regulatory factor X5)
- SIRT1 (sirtuin 1)
- SMAD2 (SMAD family member 2)
- SMAD3 (SMAD family member 3)
- SMAD4 (SMAD family member 4)
- SORL1 (sortilin related receptor 1)
- TAGLN (transgelin)
- TFAP2A (transcription factor AP-2 alpha)
- TNF (tumor necrosis factor)
- VASP (vasodilator stimulated phosphoprotein)
- VCL (vinculin)
- VDR (vitamin D receptor)

Gene set: smcs
